PD231116
Homo sapiens, Probes & Drugs

Targets (9):
- AMPC: biochemical pActivity 4.1
- CASP6 (caspase 6): biochemical pActivity 5.86
- CTDSP1 (CTD small phosphatase 1): biochemical pActivity 5.7
- DUSP3 (dual specificity phosphatase 3): biochemical pActivity 5.81
- NOD2 (nucleotide binding oligomerization domain containing 2): biochemical pActivity 5.53
- POLB (DNA polymerase beta): biochemical pActivity 4.9
- PTPN11 (protein tyrosine phosphatase non-receptor type 11): biochemical pActivity 5.81
- PTPN5 (protein tyrosine phosphatase non-receptor type 5): biochemical pActivity 5.53
- RORC (RAR related orphan receptor C): biochemical pActivity 5.52
